Organism: Rattus norvegicus
Source: Alliance of Genome Resources disease annotations
Evidence codes: IEA electronic annotation

Associated genes (1):
- Spata7 (spermatogenesis associated 7): implicated via orthology, IEA based on SPATA7 (Hsa), Spata7 (Mmu)

Disease: Leber congenital amaurosis 3
A Leber congenital amaurosis that has material basis in mutation in the SPATA7 gene on chromosome 14q31.
Identifier: DOID:0110331
Synonyms: amaurosis congenita of Leber, 3; LCA3; Leber Congenital Amaurosis Type 3; SPATA7-RELATED CONDITION
Parent terms: is a monogenic disease; is a retinitis pigmentosa; is a Leber congenital amaurosis
